Gene list: MP_DECREASED_CIRCULATING_INTERLEUKIN_1_LEVEL
Species: Mus musculus
Database: MSigDB 2026.2.Mm, Mammalian Phenotype Ontology
Description: reduction in the amount in the blood of a soluble factor produced by monocytes, macrophages and other cells, which activates T-lymphocytes and potentiates their response to mitogens or antigens
Exact source: MP:0008592

Members (33):
Tnf, F3, Slc6a14, Tnfrsf1a, Irak4, Smg1, Abraxas2, Lacc1, Pycard, Tlr2, Prkce, Mmp25, Slc15a4, Ccdc92, Mtfmt, Il1b, Ifit2, Il1rn, Casp4, Parp1, Nfkbib, Pilrb1, Nlrp3, Il22, Hectd3,
Il1a, Brcc3, Gbp5, Il6ra, Nfe2l2, Jmjd8, Peli2, Ifi204
